establishment of localization in cell
Escherichia coli K-12, Gene Ontology annotations

Any process, occurring in a cell, that localizes a substance or cellular component. This may occur via movement, tethering or selective degradation.

Identifier: GO:0051649
Synonyms: establishment of localisation in cell
Parent terms: is a establishment of localization; part of cellular localization
Child terms with annotated genes: iron import into cell (32); intracellular transport (10)
Aspect: biological process
Evidence codes: IDA direct assay; IMP mutant phenotype

Genes annotated directly (2):
- CheA(S): acts upstream of or within, IMP PMID:12644507; IDA PMID:19502407
- cheW (chemotaxis protein CheW): involved in, IMP PMID:16856941

Further genes annotated to more specific terms (42):
tatE, secY, fhuD, fepC, pqqU, secF, fhuE, fhuA, fhuB, fepE, fepA, tatC, fecE, ccmE, secG, ccmA, ccmB, secA, fecA, fecB, tatA, ccmD, fecD, fepD, secE,
tatB, feoC, secD, efeB, fepB, cirA, fhuC, fiu, ccmC, zupT, exbB, fecC, fes, fhuF, fepG, feoB, nfeF
